Organism: Homo sapiens
Source: ChEA3 tissue library, ovary
Content: genes co-expressed with the factor in samples of this tissue

Co-expressed genes (300):
RP11-438O11.1, MYL12AP1, AC020915.2, RPS15AP6, OR13C6P, CHTF8P1, CHCHD2P8, CTD-2509G16.3, ICE2P1, AC005105.2, RP11-736I10.2, PIEZO1P2, DNAJA1P4, RP11-404K5.2, BCLAF1P1, YWHAZP7, PCP2, EFCAB9, RP11-20P5.2, RP11-561N12.1, OR2S1P, AC109344.1, UBE2D3P3, LYPLA1P3, TCAM1P,
SDHCP1, THPO, CYP4F29P, C11orf87, RP11-457D20.2, TSGA13, AC092638.2, AC004980.9, NPM1P2, MTCYBP13, GBX1, AL121578.7, SHKBP1, HCG22, MSL3, VENTX, ZNF285BP, RPS20P21, OR7E125P, RPS2P35, CFAP52, C2orf69, RP3-486I3.4, TOB2P1, MISO1,
HSP90B2P, VN1R78P, SEPTIN8, TPCN1, CICP13, RP11-274B21.1, CTD-2007N20.1, NGB, PHF7, ATP5F1AP3, SDCBPP3, RP11-209M4.1, RP11-536C10.1, FYB2, KRT18P26, NPM1P10, CTD-2116N17.1, OAZ3, RP11-179H18.5, RP11-22C11.1, SP5, NLGN4Y, DCLK3, IGHV7-56, KRT18P5,
RP11-574F21.3, GLCCI1, OR2T29, CTC-360J11.4, RP11-333E13.4, RP13-347D8.7, LINC00933, GABRA1, RP11-173M1.5, GVQW1, MVK, CPLX3, MKNK2, SLC2A5, AC012454.4, ABC13-47656900H15.1, REXO4, BRD3OS, MARVELD3, PPP1R11, SFSWAP, CYP2T3P, AC000095.12, KHDC1, SLC26A10P,
VPS4B, GPR155, RBM6, PPM1B, DNAJC18, GPR12, KRT18P58, HOXC5, RBAK-RBAKDN, CNDP1, ERVFRD-3, WWOX, KRT18P21, MTCO3P12, ZBTB8B, DEPDC4, RUNDC1, CICP16, OXER1, PRR25, C19orf44, HRH3, RP11-208P4.1, RP5-859M6.1, RP4-718P11.1,
RP11-259G18.2, BAK1P1, MVB12B, HENMT1, ABC12-47964100C23.1, RP11-30B1.1, RBFOX3, ZKSCAN4, NPM1P46, WDR88, RP11-723O4.3, EN2, STON1-GTF2A1L, HNRNPCP6, RP11-259G18.1, ZNF132, DCAF8L2, ADSL, PKMP2, HINT1P1, WFDC1, PIGA, RP11-548K12.5, PRSS50, YWHAZP6,
EXOC5P1, TRIM3, IL37, CTD-2410N18.5, RPL3P5, RPL3P12, SLC17A4, HAUS8, TSEN54, PUS10, GPRASP2, PNPLA4, RP11-228M15.1, CFAP299, CASP16P, RP1-179P9.3, RP11-551L14.4, AC005042.2, PLCD4, SNRNP35, RGS17, HMGB3P1, FCAMR, BRMS1L, GNL3LP1,
PCDH11X, C20orf202, RP11-252A24.2, EXO1, BET1, NAAA, STS, RANBP1, SLC14A2, LTB4R, SLC4A10, GMDS, NAP1L4P1, CPSF7, AC111200.2, KRT8P20, PTPRT, CSPG4P5, SPACA9, DCAF17, CDC20B, MTAPP2, IL4R, AC008074.1, HSD17B7P2,
KNOP1P4, SPATA31F2P, CSRP3, HPCA, MAP6D1, AC026954.6, MED30, RP11-551G24.2, SLC22A15, ARMCX7P, GLRX3P2, MYO3A, ICA1, H4C12, GTF2H2C, RP13-726E6.2, TGFB1I1, RP11-571F15.2, SEZ6L2, FAM3B, GRAPL, PLEKHG2, GLP1R, SLC2A3P4, RASGEF1B,
DPY19L2P3, HMGN5, WDR41, EPHA10, IL5RA, TRBV12-3, ZNF527, RP11-177C12.4, PPT2, CHGB, KIR3DX1, TMCO4, INMT-MINDY4, SWI5, JAM2, TBCEL, DOK1, ZP3, SPATA21, RP11-83J16.3, USP37, DNAI1, SPATA2P1, ATP6V1G2, CLEC4C,
EEF1B2P3, CSTL1, LDC1P, CD1E, RP11-788M5.3, PRXL2C, THA1P, UBE2SP1, DADB-127H9.10, ATP12A, ADAMTSL1, RBMX2P3, CTD-2207O23.10, AC010980.2, AZU1, MRAP2, TTLL9, CH17-124M20.1, AL645728.1, FAM50A, ZNF284, VPS53, CD6, RP11-169L17.3, BCRP7,
TIGD2, POLG2, FAM131A, MAP3K14, RP11-274B21.13, BBS9, VSIG10, CLDN14, CD3D, PHACTR3, AC006011.4, CLPB, SIK3, KATNB1, LRRC20, POLQ, NCKAP5, MTCO3P13, MMP25, DIABLO, HAUS6P3, RP11-98J23.1, ZNF225, RP1-47A17.1, GSDMD

Transcription factor: NEUROG2 (neurogenin 2)
